Set: Chylothorax congenital
Species: Homo sapiens
Database: Enrichr library Rare Diseases AutoRIF Gene Lists
Set type: genes associated with a disease
Resource: https://amp.pharm.mssm.edu/geneshot/

Genes (45):
- ACTA1 (actin alpha 1, skeletal muscle)
- BAD (BCL2 associated agonist of cell death)
- BCR (BCR activator of RhoGEF and GTPase)
- BRAF (B-Raf proto-oncogene, serine/threonine kinase)
- CAST (calpastatin)
- CBL (Cbl proto-oncogene)
- CD19 (CD19 molecule)
- CD34 (CD34 molecule)
- CD4 (CD4 molecule)
- COIL (coilin)
- ECD (ecdysoneless cell cycle regulator)
- ELK1 (ETS transcription factor ELK1)
- FES (FES proto-oncogene, tyrosine kinase)
- FLT4 (fms related receptor tyrosine kinase 4)
- FOXC2 (forkhead box C2)
- GAL (galanin and GMAP prepropeptide)
- GJA1 (gap junction protein alpha 1)
- HP (haptoglobin)
- HRAS (HRas proto-oncogene, GTPase)
- ITGA9 (integrin subunit alpha 9)
- ITGB1 (integrin subunit beta 1)
- ITGB1BP1 (integrin subunit beta 1 binding protein 1)
- KRAS (KRas proto-oncogene, GTPase)
- LUM (lumican)
- MAL (mal, T cell differentiation protein (MAL blood group))
- MID1 (midline 1)
- MTM1 (myotubularin 1)
- NOTO (notochord homeobox)
- PDGFB (platelet derived growth factor subunit B)
- PDGFRB (platelet derived growth factor receptor beta)
- POLE (DNA polymerase epsilon, catalytic subunit)
- POMC (proopiomelanocortin)
- PPL (periplakin)
- PTER (phosphotriesterase related)
- PTPN11 (protein tyrosine phosphatase non-receptor type 11)
- PTS (6-pyruvoyltetrahydropterin synthase)
- RAF1 (Raf-1 proto-oncogene, serine/threonine kinase)
- RIT1 (Ras like without CAAX 1)
- SACS (sacsin molecular chaperone)
- SCGB1A1 (secretoglobin family 1A member 1)
- SOS1 (SOS Ras/Rac guanine nucleotide exchange factor 1)
- STS (steroid sulfatase)
- TLE5 (TLE family member 5, transcriptional modulator)
- TTPA (alpha tocopherol transfer protein)
- VEGFC (vascular endothelial growth factor C)
